# MP_ABNORMAL_PROPRIOCEPTIVE_NEURON_MORPHOLOGY

Organism: Mus musculus
Source: MSigDB 2026.2.Mm, Mammalian Phenotype Ontology

any structural anomaly of the sensory neurons of the dorsal root ganglia that sense body position and send information about how much the muscle is stretched to the spinal cord

Members (9):
- Ntf3 (neurotrophin 3)
- Egr3 (early growth response 3)
- Ndn (necdin, MAGE family member)
- Ntrk1 (neurotrophic tyrosine kinase, receptor, type 1)
- Olig2 (oligodendrocyte transcription factor 2)
- Gbx1 (gastrulation brain homeobox 1)
- Ntrk3 (neurotrophic tyrosine kinase, receptor, type 3)
- Ngfr (nerve growth factor receptor (TNFR superfamily, member 16))
- Bax (BCL2-associated X protein)

Exact source: MP:0004297
